GO term: DNA alkylation repair
Species: Mus musculus
Database: Gene Ontology annotations
Description: The repair of alkylation damage in DNA, e.g. the removal of a non-physiological alkyl group from a nucleobase. This is usually mediated by DNA alkyltransferases.
Identifier: GO:0006307
Parent terms: is a DNA repair
Aspect: biological process
Evidence codes: IBA biological aspect of ancestor; IDA direct assay; IEA electronic annotation; IMP mutant phenotype; ISO sequence orthology; ISS sequence or structural similarity

Genes annotated directly (8):
- Alkbh2 (alkB homolog 2, alpha-ketoglutarate-dependent dioxygenase): involved in, IMP PMID:18519673; ISS; IBA; IEA; 1 more
- Alkbh3 (alkB homolog 3, alpha-ketoglutarate-dependent dioxygenase): involved in, IEA; ISO
- Ascc3 (activating signal cointegrator 1 complex subunit 3): involved in, ISS; IEA; ISO
- Fto (FTO alpha-ketoglutarate dependent dioxygenase): involved in, IDA PMID:18775698; IEA; IBA; ISO
- Mgmt (O-6-methylguanine-DNA methyltransferase): acts upstream of or within, IDA PMID:1554415 | involved in, ISO; IEA
- Otud4 (OTU domain containing 4): involved in, ISS; IEA; ISO
- Usp7 (ubiquitin specific peptidase 7): involved in, ISS; ISO
- Usp9x (ubiquitin specific peptidase 9, X chromosome): involved in, ISS; ISO
